Organism: Homo sapiens
Source: Enrichr library GO Biological Process 2026
Set type: genes annotated to a Gene Ontology biological process
Resource: http://www.geneontology.org/

Genes (73):
- AMIGO1 (adhesion molecule with Ig like domain 1)
- AMIGO2 (adhesion molecule with Ig like domain 2)
- BSG (basigin (Ok blood group))
- CADM1 (cell adhesion molecule 1)
- CADM2 (cell adhesion molecule 2)
- CADM3 (cell adhesion molecule 3)
- CADM4 (cell adhesion molecule 4)
- CD84 (CD84 molecule)
- CDH1 (cadherin 1)
- CDH13 (cadherin 13)
- CDH17 (cadherin 17)
- CDH5 (cadherin 5)
- CEACAM1 (CEA cell adhesion molecule 1)
- CEACAM18 (CEA cell adhesion molecule 18)
- CEACAM19 (CEA cell adhesion molecule 19)
- CEACAM5 (CEA cell adhesion molecule 5)
- CEACAM6 (CEA cell adhesion molecule 6)
- CEACAM8 (CEA cell adhesion molecule 8)
- CELSR2 (cadherin EGF LAG seven-pass G-type receptor 2)
- CLSTN1 (calsyntenin 1)
- CLSTN2 (calsyntenin 2)
- CLSTN3 (calsyntenin 3)
- CNTN2 (contactin 2)
- CNTN4 (contactin 4)
- CNTN6 (contactin 6)
- DSCAM (DS cell adhesion molecule)
- DSCAML1 (DS cell adhesion molecule like 1)
- DSG2 (desmoglein 2)
- EMB (embigin)
- ESAM (endothelial cell adhesion molecule)
- FAT2 (FAT atypical cadherin 2)
- HMCN1 (hemicentin 1)
- HMCN2 (hemicentin 2)
- ICAM5 (intercellular adhesion molecule 5)
- IGSF11 (immunoglobulin superfamily member 11)
- IGSF23 (immunoglobulin superfamily member 23)
- IGSF9 (immunoglobulin superfamily member 9)
- ITGB1 (integrin subunit beta 1)
- KIRREL3 (kirre like nephrin family adhesion molecule 3)
- L1CAM (L1 cell adhesion molecule)
- MPZL2 (myelin protein zero like 2)
- MYOT (myotilin)
- MYPN (myopalladin)
- NECTIN1 (nectin cell adhesion molecule 1)
- NECTIN2 (nectin cell adhesion molecule 2)
- NECTIN3 (nectin cell adhesion molecule 3)
- NECTIN4 (nectin cell adhesion molecule 4)
- NEXN (nexilin F-actin binding protein)
- NPTN (neuroplastin)
- PALLD (palladin, cytoskeletal associated protein)
- PCDHA7 (protocadherin alpha 7)
- PCDHB6 (protocadherin beta 6)
- PECAM1 (platelet and endothelial cell adhesion molecule 1)
- PKD1 (polycystin 1, transient receptor potential channel interacting)
- PLXNB2 (plexin B2)
- PLXNB3 (plexin B3)
- POSTN (periostin)
- PSG11 (pregnancy specific beta-1-glycoprotein 11)
- PSG2 (pregnancy specific beta-1-glycoprotein 2)
- PSG5 (pregnancy specific beta-1-glycoprotein 5)
- PTK7 (protein tyrosine kinase 7 (inactive))
- PTPRM (protein tyrosine phosphatase receptor type M)
- PTPRT (protein tyrosine phosphatase receptor type T)
- PVR (PVR cell adhesion molecule)
- ROBO1 (roundabout guidance receptor 1)
- ROBO2 (roundabout guidance receptor 2)
- ROBO3 (roundabout guidance receptor 3)
- ROBO4 (roundabout guidance receptor 4)
- SDK1 (sidekick cell adhesion molecule 1)
- SDK2 (sidekick cell adhesion molecule 2)
- TENM3 (teneurin transmembrane protein 3)
- TGFBI (transforming growth factor beta induced)
- TRO (trophinin)

Gene set: Homophilic Cell-Cell Adhesion (GO:0007156)
